Organism: Homo sapiens
Source: KEA3, mentha library
Content: binding partners from mentha

Interacting proteins (31):
- ABI1 (abl interactor 1)
- ALOX5 (arachidonate 5-lipoxygenase)
- AR (androgen receptor)
- CBL (Cbl proto-oncogene)
- CCR3 (C-C motif chemokine receptor 3)
- CD24 (CD24 molecule)
- CDK14 (cyclin dependent kinase 14)
- CDK18 (cyclin dependent kinase 18)
- CDK9 (cyclin dependent kinase 9)
- DAB2 (DAB adaptor protein 2)
- DOK1 (docking protein 1)
- EGFR (epidermal growth factor receptor)
- ERBB2 (erb-b2 receptor tyrosine kinase 2)
- FASLG (Fas ligand)
- HCLS1 (hematopoietic cell-specific Lyn substrate 1)
- HSP90AA1 (heat shock protein 90 alpha family class A member 1)
- HSP90AB1 (heat shock protein 90 alpha family class B member 1)
- IKBKG (inhibitor of nuclear factor kappa B kinase regulatory subunit gamma)
- KHDRBS1 (KH RNA binding domain containing, signal transduction associated 1)
- KIT (KIT proto-oncogene, receptor tyrosine kinase)
- MET (MET proto-oncogene, receptor tyrosine kinase)
- NR1I2 (nuclear receptor subfamily 1 group I member 2)
- PLAUR (plasminogen activator, urokinase receptor)
- PTK2 (protein tyrosine kinase 2)
- SH3KBP1 (SH3 domain containing kinase binding protein 1)
- SLAMF1 (signaling lymphocytic activation molecule family member 1)
- SMURF1 (SMAD specific E3 ubiquitin protein ligase 1)
- STAT3 (signal transducer and activator of transcription 3)
- SYK (spleen associated tyrosine kinase)
- WAS (WASP actin nucleation promoting factor)
- YES1 (YES proto-oncogene 1, Src family tyrosine kinase)

Kinase: FGR (FGR proto-oncogene, Src family tyrosine kinase)
